# USF2 (upstream transcription factor 2, c-fos interacting) (part 5 of 6)

Organism: Homo sapiens
Source: UniBind robust binding sites
Method: ChIP-seq peaks with a well-placed motif match, within 1000 bases of a transcription start site; from most of the collection's experiments

Genes with a site, most supported first, continued:
ENSG00000280129 ACIN1 C14orf119 RNF212B HOMEZ NGDN DHRS2 DHRS4L2 DHRS4L1 PCK2 PSME1 RNF31 PSME2 ENSG00000259529 TM9SF1 ENSG00000288820 GMPR2 NEDD8 NEDD8-MDP1 NFATC4 KHNYN CBLN3 LINC01551 LINC02282 PRKD1
ENSG00000287142 G2E3 SCFD1 COCH AP4S1 STRN3 HEATR5A HEATR5A-DT AL163973.3 NUBPL ENSG00000257155 ARHGAP5 ENSG00000258655 SPTSSA BAZ1A-AS1 PSMA6 RALGAPA1 BRMS1L AL162311.3 NKX2-1 ENSG00000257520 MIPOL1 RN7SL1 POLE2 SOS2
SAV1 ENSG00000289866 NIN AL133485.3 PYGL TRIM9 ENSG00000258981 PSMC6 AL365295.1 AL365295.2 LOC124903317 CDKN3 CNIH1 CGRRF1 SAMD4A GCH1 SOCS4 WDHD1 ENSG00000271180 KTN1-AS1 PELI2 AL138995.1 TMEM260 NAA30 ARMH4
ACTR10 TOMM20L ENSG00000258658 DACT1 GPR135 CCDC175 SIX4 MNAT1 CDC50B PRKCH ENSG00000258989 HIF1A-AS3 AL161756.1 PPP1R36 ENSG00000288779 CHURC1-FNTB CHURC1 FNTB MIR4706 LINC02324 MIR625 GPHN PLEK2 TMEM229B PLEKHH1
PIGH RDH11 ENSG00000289626 DCAF5 ENSG00000280073 SLC39A9 ERH CCDC177 SUSD6 ENSG00000258689 ENSG00000275630 PCNX1 AC004825.2 AC004817.3 AC004817.2 SIPA1L1 RGS6 MIR7843 DCAF4 RBM25 ENSG00000258813 RIOX1 ENSG00000258408 HEATR4 DNAL1
MIR4505 MIDEAS MIDEAS-AS1 COQ6 FAM161B AC005519.1 ABCD4 NPC2 ISCA2 LTBP2 DLST RPS6KL1 FOS ENSG00000259687 AF107885.2 VASH1 ENSG00000258569 IRF2BPL AC007686.3 TMEM63C NGB TMED8 SAMD15 SPTLC2 ALKBH1
SLIRP SNW1 SLIRP-OT1 DIO2 DIO2-AS1 STON2 AL049775.3 FLRT2 FLRT2-AS1 KCNK10 SPATA7 ENSG00000258380 TDP1 NRDE2 AL139193.1 TTC7B-AS2 ENSG00000287663 LINC02321 GPR68 ENSG00000258446 PPP4R3A ENSG00000279286 TRIP11 LGMN CHGA
ITPK1 DDX24 IFI27L1 PPP4R4 AL390254.1 AL356017.1 CLMN LINC02292 SYNE3 SYNE3-AS1 LOC124903372 ENSG00000259084 ENSG00000275033 BDKRB2 ENSG00000258691 BDKRB1 ENSG00000258793 PAPOLA ENSG00000260806 LOC105370645 LINC02299 VRK1 SETD3 ENSG00000258504 AL157871.6
RN7SL523P RN7SKP92 LINC00523 MEG3 SNORD114-28 SNORD114-27 MIR377 MIR496 ENSG00000259023 RN7SL472P AL132801.1 TRAF3 AMN CDC42BPB ENSG00000289207 LINC00605 MARK3 KLC1 AL132712.2 KIF26A ENSG00000258748 ENSG00000289840 LINC02691 TMEM179 SIVA1
ZBTB42 RPS26P49 AHNAK2 LOC124903398 JAG2 ENSG00000279495 CRIP2 IGHJ2 IGHJ1 IGHJ1P IGHD7-27 IGHJ2P IGHJ3 ENSG00000289536 IGHD2-21 ENSG00000254279 IGHVIII-5-2 IGHVIII-13-1 IGHV3-15 IGHV3-22 ENSG00000238275 ENSG00000276210 IGHVIII-26-1 IGHV7-27 IGHV4-34
IGHV4-39 IGHVII-49-1 IGHV3-52 IGHV3-57 IGHV4-61 IGHV3-72 IGHV4-80 IGHV7-81 IGHVIII-82 NIPA1 NIPA2 CYFIP1 GOLGA6L2 ATP10A LINC02346 GABRB3 OCA2 APBA2 AC127522.1 TJP1 AC022613.2 ARHGAP11B-DT ARHGAP11B RNU6-466P MTMR10
ENSG00000259720 TRPM1 LINC02352 LINC03034 OTUD7A ARHGAP11A ENSG00000262728 ARHGAP11A-SCG5 GREM1 GREM1-AS1 FMN1 LOC105370759 ENSG00000288726 EMC7 PGBD4 KATNBL1 GOLGA8A GOLGA8B ACTC1 GJD2-DT AQR CDIN1 LINC01852 TSLIG3B ENSG00000175779
THBS1 FSIP1 LOC105370941 EIF2AK4 SRP14 SRP14-DT BUB1B ANKRD63 INAFM2 CCDC9B DISP2 ENSG00000289148 KNSTRN IVD BAHD1 AC091045.1 KNL1 RPAP1 TYRO3 ENSG00000259838 JMJD7-PLA2G4B JMJD7 AC020659.2 STARD9 ENSG00000260282
CDAN1 TTBK2 ATP5PDP1 TUBGCP4 ZSCAN29 ELL3 MIR1282 SERINC4 HYPK GOLM2 ENSG00000289277 CTDSPL2 ENSG00000259595 DUOX1 AC051619.6 AC051619.4 AC051619.7 ENSG00000259354 SLC30A4 ENSG00000179362 SEMA6D SLC12A1 MYEF2 CTXN2 SECISBP2L
MIR4716 SLC27A2 USP8 SPPL2A AP4E1 ENSG00000273674 GLDN SCG3 LYSMD2 TMOD2 AC026770.1 LEO1 RPS13P8 ENSG00000259712 ENSG00000259709 ARPP19 WDR72 RSL24D1 PIGB PIGBOS1 CCPG1 PIERCE2 PRTG NEDD4 ENSG00000230183
RFX7 TEX9 MNS1 AC090518.1 TCF12-DT ALDH1A2 AC084781.1 LIPC-AS1 RNF111 MYO1E GTF2A2 BNIP2 ENSG00000259238 ENSG00000259564 ENSG00000259498 AC079328.2 LACTB RPS27L RAB8B AC007950.1 FBXL22 DAPK2 PCLAF ENSG00000259316 OAZ2
PLEKHO2 ENSG00000249240 MTFMT PDCD7 CLPX SNORA24B RNU5A-1 IGDCC4 DPP8 DENND4A DIS3L DIS3L-AS1 LETM1P1 AAGAB IQCH SKOR1 SKOR1-AS1 PIAS1 FEM1B ENSG00000260657 ANP32A SPESP1 SPESP1-NOX5 GLCE KIF23
KIF23-AS1 MIR629 THAP10 LRRC49 AC064799.2 PKM BBS4 HIGD2B NEO1 LOXL1 STOML1 RN7SL429P LOC124903523 AC023300.1 AC090826.2 UBL7 UBL7-DT ENSG00000260103 AC012435.3 EDC3 CYP1A1 MIR4513 SCAMP5 ENSG00000260104 SIN3A
PTPN9 CSPG4 TMEM266 AC027243.1 LINGO1 LINGO1-AS2 ENSG00000280359 AC104758.2 CIB2 IDH3A DNAJA4 DNAJA4-DT AC090607.4 CHRNA5 ENSG00000261303 LOC646938 RASGRF1 ANKRD34C-AS1 AC021483.2 ST20-MTHFS ENSG00000288604 AC023302.1 MESD TLNRD1 LOC128071545
CFAP161 STARD5 LOC105370921 ENSG00000259692 ENSG00000278603 ENSG00000259637 RPS17 ENSG00000278013 ENSG00000284803 AP3B2 SNHG21 AC105339.6 FSD2 WHAMM HOMER2 BTBD1 MIR4515 TM6SF1 AC024270.5 HDGFL3 ENSG00000259404 ENSG00000259609 ENSG00000291062 UBE2Q2P1 LINC00933
ENSG00000176700 ENSG00000291159 NMB SEC11A ZNF592 AKAP13 MIR7706 ENSG00000259544 MRPS11 MRPL46 DET1 ENSG00000173867 HAPLN3 MFGE8 ENSG00000260123 RNU7-195P FANCI POLGARF ENSG00000279708 KIF7 WDR93 PEX11A MESP2 ANPEP AP3S2
ZNF710 GDPGP1 CIB1 ENSG00000284626 TTLL13 ENSG00000261147 CRTC3 LINC01585 LOC105370969 MAN2A2 HDDC3 UNC45A VPS33B VPS33B-DT AC068831.6 ENSG00000284946 ENSG00000258665 SLCO3A1 FAM174B ENSG00000288872 RGMA ENSG00000259702 NR2F2 MIR1469 AC022523.1
LINC02351 TTC23 LRRC28 AC015660.5 ASB7 ENSG00000279588 ALDH1A3-AS1 AC019254.2 SNRPA1 SNRPA1-DT PCSK6 TARS3 RN7SL209P FAM138E DDX11L10 RHBDF1 HBZP1 HBM HBA1 ENSG00000290010 MIR5587 ENSG00000282907 AL022341.2 RHOT2 Z97653.1
ENSG00000279136 RPUSD1 CHTF18 GNG13 LMF1-AS1 SSTR5 SSTR5-AS1 CACNA1H AC120498.10 TPSG1 TPSP2 AC120498.9 UQCC4 AL031710.2 MEIOB MSRB1 SNORA10 NPW NHERF2 CASKIN1 E4F1 DNASE1L2 ECI1 TEDC2-AS1 ENSG00000279520
PDPK1 PRSS27 SRRM2 SRRM2-AS1 PRSS21 ZG16B PRSS30P LOC101929566 FLYWCH2 PAQR4 PKMYT1 ENSG00000289281 AC004233.1 AC004233.2 TNFRSF12A CLDN6 MMP25 ZSCAN10 ZNF205 ZNF213 AC108134.2 ZNF200 AC025283.2 ZNF174 ZSCAN32
ZNF597 SLX4 DNASE1 CREBBP TRIDDENT AC005736.2 ADCY9 GLIS2-AS1 PAM16 AC012676.3 AC023830.2 ENSG00000285952 ROGDI SEC14L5 NUBP1 ENSG00000289073 DEXI LOC105371083 ENSG00000262703 LITAF RSL1D1 ENSG00000263307 ENSG00000175604 MRTFB MIR193B
NOMO1 MPV17L ENSG00000261130 AC026401.1 CEP20 XYLT1 RPS15A TMC7 TMC5 AC130456.4 CCP110 ACSM1 THUMPD1 REXO5 DCUN1D3 DNAH3 AC005632.6 METTL9 AC005632.3 PDZD9 MOSMO AC092119.3 OTOAP1 SCNN1G COG7
LOC124903667 CCNYL7 PRKCB CACNG3 TNRC6A SLC5A11 ARHGAP17 ENSG00000260714 ENSG00000262587 LCMT1P1 LCMT1 NSMCE1 NSMCE1-DT IL4R AC106739.1 IL21R IL21R-AS1 KATNIP GTF3C1 LOC100128079 GSG1L NUPR1 SULT1A1 ENSG00000288656 ENSG00000289755
ENSG00000289756 AC145285.3 ATP2A1 ATP2A1-AS1 LAT AC109460.4 ENSG00000289080 LOC101928188 AC009093.6 ENSG00000205534 ENSG00000279583 QPRT ENSG00000281348 DOC2A ZNF747-DT ENSG00000261459 ZNF785 AC093249.2 ZNF689 ENSG00000289491 ENSG00000260678 CTF1 ZNF668 ZNF646 VKORC1
ENSG00000255439 KAT8 AC135050.5 AC009088.3 PYCARD-AS1 PYCARD TRIM72 ITGAX ZNF843 TGFB1I1 ENSG00000280132 RUSF1 RUSF1-DT ENSG00000261614 AC074050.2 CLUHP3 KRABD5 ENSG00000260909 ENSG00000280376 AC096996.3 AC096996.2 ABCC11 ZNF423 NKD1 ENSG00000260249
LINC02168 AC025810.1 ENSG00000260057 CHD9NB AKTIP RPGRIP1L FTO LINC02169 AC018553.1 ENSG00000245694 IRX6 MMP2 ENSG00000279030 LPCAT2 CAPNS2 CES5A AMFR OGFOD1 NUDT21 MT2A MT1E ENSG00000205361 ENSG00000291095 ENSG00000205360 MT1G
MT1X ENSG00000259827 POLR2C DOK4 LOC388282 MMP15 CSNK2A2 GINS3 AC009118.2 RNU4-58P CMTM4 DYNC1LI2 DYNC1LI2-DT ENSG00000288854 CES3 CES4A ENSG00000289415 CBFB MATCAP1 ELMO3 FHOD1 ENSG00000262691 LRRC36 KCTD19 TPPP3
AGRP AC027682.3 ENSG00000262141 ENSG00000263126 NRN1L PSKH1 AC020978.4 PLA2G15 RNU4-30P SMPD3 AC099521.1 AC099521.3 AC126773.6 CDH3 CDH3-AS1 ENSG00000261395 CDH1 PDF NIP7 COG8 CYB5B LOC100420066 NFAT5 NOB1 PDXDC2P-NPIPB14P
PDXDC2P ENSG00000290709 EXOSC6 ENSG00000260537 ST3GAL2 COG4 SF3B3 VAC14-AS1 CALB2 ENSG00000261348 TLE7 ENSG00000262008 AC010547.2 TAT-AS1 PHLPP2 AC009097.4 AP1G1 IST1 ZFHX3 AC009120.5 PSMD7 PSMD7-DT ENSG00000239763 PCHILR NPIPB15
MLKL FA2H ZNRF1 BCAR1 ENSG00000260092 AC025287.2 ADAT1 MON1B AC009139.1 VAT1L ENSG00000279887 AC092130.1 DYNLRB2 ENSG00000259867 CDYL2 ATMIN ENSG00000260213 C16orf46 ENSG00000245059 PKD1L2 MIR6504 ENSG00000289733 RN7SKP190 HSBP1 CDH13-AS2
ENSG00000288849 NECAB2 WFDC1 AC010551.1 COTL1 KLHL36 USP10 AC025280.1 AC025280.2 AC092275.1 GSE1-AS1 RN7SL381P GINS2 AC018695.9 FENDRR FOXL1 MIR6775 LOC105371401 ENSG00000260420 AC134312.6 ZFPM1-AS1 IL17C CDT1 LINC00304 ZNF778
AC092120.1 ENSG00000287351 RPL13 ENSG00000200084 SPATA2L ZNF276 SPIRE2 DBNDD1 PRDM7 SCGB1C2 LIAT1 LOC105371430 AC087392.5 AC144836.1 YWHAE ENSG00000262777 CRK PRPF8 AC130343.2 TLCD2 OVCA2 AC090617.10 AC090617.3 ENSG00000263050 HIC1
ENSG00000262810 ENSG00000279040 AC090617.2 LOC101927839 ENSG00000280280 PAFAH1B1 ENSG00000272911 RAP1GAP2 P2RX5 P2RX5-TAX1BP3 NCBP3 ATP2A3 UBE2G1 SPNS2 ENSG00000229782 AC118754.2 ZMYND15 CXCL16 PSMB6 PLD2 RN7SL784P CHRNE RNF167 SLC25A11 MIR6864
MIR6865 KIF1C INCA1 ENSG00000227495 C1QBP DERL2 MIS12 BTF3P14 LOC105371509 AIPL1 PIMREG PITPNM3 TEKT1 ALOX12P2 ALOX12 AC040977.1 RNASEK-C17orf49 ASGR1 ENSG00000262302 TNK1 PLSCR3 NLGN2 TMEM256 ENSG00000262481 SOX15
ATP1B2 DNAH2 KDM6B AC129492.2 ENSG00000275011 ENSG00000214999 ALOX12B MIR4314 TMEM107 ENSG00000266824 SLC25A35 RPL26 ENSG00000263809 ENSG00000288750 AC087501.2 AC118755.1 GAS7 AC015908.2 ENSG00000289964 ZNF18 ENSG00000289910 MAP2K4 RPL21P122 MYOCD ARHGAP44
ARHGAP44-AS1 MGC12916 LOC124903931 ENSG00000279660 ENSG00000227790 ENSG00000290377 NCOR1 PIGL UBB TRPV2 LRRC75A NEK4P2 CCDC144A ENSG00000266302 ENSG00000225442 COPS3 NT5M ENSG00000280198 LLGL1 MIEF2 AC007952.4 SNORD3D EPN2 ALDH3A1 AC015726.1
SPECC1-DT CCDC144CP SPECC1P2 LINC01563 AC068418.1 ENSG00000266673 FTLP13 ENSG00000265453 TBC1D3P5 KSR1 ENSG00000263368 LYRM9 ENSG00000266202 KRT18P55 TNFAIP1 IFT20 H3P41 UNC119 SPAG5 ENSG00000227543 PROCA1 RAB34 AC010761.5 ERAL1 FLOT2
AC024267.6 PHF12 SEZ6 GIT1 ENSG00000263370 RNU6-920P AC023389.1 EFCAB5 STX18P1 SLC6A4 CPD GOSR1 TBC1D29P AC005562.1 ENSG00000248121 ENSG00000290395 ENSG00000290928 ENSG00000264538 ATAD5 TEFM NF1 MIR4733HG MIR4733 EVI2A RAB11FIP4
ENSG00000278977 MIR193A AC003101.2 ENSG00000265863 UTP6 SUZ12 LNCMB1 C17orf75 PSMD11 AC079336.1 AC079336.4 ENSG00000279781 ENSG00000264458 MYO1D MYO1D-DT CCT6B ZNF830 RFFL UNC45B SLFN13 ENSG00000267312 PEX12 RASL10B MMP28 TAF15
AC015849.2 CCL16 CCL3-AS1 CCL3 LOC101927369 AC243829.1 ZNHIT3 RPS2P50 ENSG00000275613 AC243571.2 DDX52 LOC105371757 NPEPPSP1 ARHGAP23 AC006449.2 CWC25 MIR4727 SPMAP1 LRRC37A11P ENSG00000266013 ENSG00000280177 STAC2 ENSG00000265460 STARD3 PNMT
ORMDL3 LRRC3C AC090844.2 GSDMA MED24 RAPGEFL1 RNA5SP441 TNS4 CCR7 ENSG00000279775 SMARCE1 AC073508.3 ENSG00000264488 KRT10-AS1 KRTAP4-2 KRT13 FKBP10 KLHL11 ODAD4 C17orf113 STAT5A STAT5B ATP6V0A1 HSD17B1-AS1 PSMC3IP
AC067852.5 TUBG1 RETREG3 CNTNAP1 CCR10 RAMP2 RAMP2-AS1 AARSD1 PTGES3L-AARSD1 RUNDC1 PTGES3L RND2 ENSG00000267340 LOC124904138 ENSG00000279602 LINC00910 ENSG00000288909 DHX8 ETV4 WHSC1L2P ENSG00000267604 MPP2 TMEM101 LSM12 ASB16
TMUB2 ASB16-AS1 ATXN7L3 ATXN7L3-AS1 AC003043.2 RUNDC3A ENSG00000267750 AC003043.1 FAM171A2 MEIOC DBF4B ADAM11 GJC1 HEXIM1 AC142472.1 SPATA32 ENSG00000280022 CRHR1 ENSG00000289729 RPS2P47 ITGB3 ENSG00000259753 TBX21 OSBPL7 SP6
ENSG00000289599 AC004477.2 SNX11 AC036222.1 HOXB1 AC103702.1 HOXB-AS3 RPL9P28 ENSG00000244559 ENSG00000251550 RNU6-826P ZNF652 ZNF652-AS1 MIR6165 NXPH3 AC027801.3 AC009720.1 AC002401.4 COL1A1 ENSG00000249406 ENSG00000253102 MYCBPAP AC021491.1 SPATA20 AC091062.1
SPAG9 TOM1L1 MMD PCTP AC015912.1 MIR3614 ENSG00000279281 LOC101927557 DYNLL2 DYNLL2-DT ENSG00000229590 MKS1 LOC105371841 ENSG00000285897 HSF5 GDPD1 ENSG00000278863 ENSG00000280852 CHCT1 APPBP2 ENSG00000259349 PPM1D RN7SL606P POLRMTP1 METTL2A
TLK2 ENSG00000279713 ENSG00000271749 AC005828.4 KCNH6 LIMD2 ENSG00000279369 GH2 CSHL1 TEX2 POLG2 SMURF2 ENSG00000272400 AXIN2 CEP112 CACNG4 ENSG00000266473 KPNA2 ABCA9 PRO1804 ABCA5 MAP2K6 ENSG00000228639 SOX9 SOX9-AS1
CDC42EP4 BTBD17 GPR142 CD300A NHERF1 ENSG00000266036 MIR3615 USH1G OTOP2 CDR2L SLC16A5 RECQL5 SAP30BP SAP30BP-AS1 ITGB4 GALK1 CDK3 EXOC7 FOXJ1 CYGB ST6GALNAC2 ST6GALNAC1 LOC105274304 AC005837.4 MIR636
LOC400622 AC021683.1 LINC01973 TMC8 PGS1 ENSG00000267432 RN7SL454P ENSG00000289922 MIR4739 LINC02078 CBX4 AC087741.2 ENDOV RNF213-AS1 RPTOR ENSG00000289764 CHMP6 AC127496.2 BAIAP2-DT LMTK1 PVALEF CEP131 TEPSIN SLC38A10 ENSG00000185168
LINC03048 AC110285.5 AC139530.1 ENSG00000262660 MRPL12 ALYREF SIRT7 DUS1L AC129510.1 AC132872.3 ENSG00000280407 AC132938.2 CYBC1 AC132938.6 WDR45B ENSG00000279613 MIR4525 FN3KRP ENSG00000263063 ENSG00000262898 MIR8078 ROCK1P1 CETN1 CLUL1 TYMS
ENSG00000176912 AP001178.1 YES1 AP000894.4 ENSG00000265179 AP000894.3 EMILIN2 ENSG00000289061 MYL12B MYL12-AS1 ENSG00000177337 DLGAP1-AS6 DLGAP1-AS3 ZBTB14 ARHGAP28 ENSG00000266441 LAMA1 LOC112577592 PTPRM ENSG00000266149 NDUFV2 ENSG00000265257 ENSG00000288939 AP001033.3 PPP4R1
TXNDC2 APCDD1 NAPG PIEZO2 MPPE1 AP001269.4 ENSG00000266955 ENSG00000280302 ENSG00000289550 AP005264.1 PSMG2 CEP76 ENSG00000267570 LDLRAD4 ENSG00000267239 MC5R ZNF519 AC106037.3 ABHD3 RBBP8 AC090912.1 MIR4741 TTC39C TTC39C-AS1 LINC01915
SS18 KCTD1 AC090206.1 DSC3 DSG2 B4GALT6 AC017100.1 ENSG00000228835 ZNF24 RMP24 ENSG00000278986 TPGS2 KIAA1328 MIR924HG LINC01902 PIK3C3 SETBP1-DT ENSG00000280365 ENSG00000267101 LOC100422497 PSTPIP2 HAUS1 HDHD2 SKOR2 C18orf32
AC100778.3 MIR1539 RPL17-C18orf32 RPL17 SNORD58B SKA1 ME2 ELAC1 ENSG00000267699 SMAD4 ENSG00000289868 MEX3C MBD2 C18orf54 STARD6 RAB27B CCDC68 LINC01416 AC009271.1 WDR7 ONECUT2 ENSG00000267396 ZNF532 LMAN1 CCBE1
AC010776.2 PMAIP1 MC4R RNF152 RELCH PIGN TNFRSF11A KDSR KDSR-DT DSEL DSEL-AS1 AC119868.2 ENSG00000288828 LOC100421257 CBLN2 ENSG00000289131 CNDP1 PTGR3 ZNF516-AS1 ENSG00000276397 NFATC1 ENSG00000267409 KCNG2 SLC66A2 HSBP1L1
PARD6G ENSG00000282508 TPGS1 ENSG00000266933 ENSG00000267036 PALM MIR3187 PLPPR3 ELANE AC005379.1 GRIN3B AC004528.1 AC004528.2 ABCA7 ENSG00000279753 POLR2E SBNO2 RPS15P9 ENSG00000279488 GAMT AC027307.3 APC2 PLK5 AC027307.1 TCF3
ATP8B3 ABHD17A DOT1L-AS1 AC005258.2 LINC01775 RNU6-993P SLC39A3 ENSG00000267001 THOP1 ZNF555 ENSG00000288906 TLE2 TLE5 CELF5 CACTIN MATK NMRK2 ENSG00000289254 CREB3L3 EBI3 SHD FSD1 PLIN5 MIR7-3HG MIR7-3
ENSG00000290068 PLIN3 UHRF1 NRTN VMAC ENSG00000267314 CLPP AC011491.3 ALKBH7 GTF2F1 ENSG00000214347 MIR6790 SLC25A23 DENND1C TNFSF9 TNFSF14 SH2D3A ENSG00000268614 RETN CLEC4GP1 LRRC8E SNAPC2 ELAVL1 ENSG00000289255 CERS4
KANK3 RAB11B MIR4999 RAB11B-AS1 ZNF414 ADAMTS10 NFILZ ACTL9 ZNF559 ZNF559-ZNF177 ZNF266 ENSG00000287275 ZNF121 ENSG00000196605 ENSG00000266950 LOC124900430 RPL10P15 PIN1 PIN1-DT RDH8 C3P1 AC020931.1 PPAN PPAN-P2RY11 MIR4322
S1PR2 MRPL4 ENSG00000266978 RAVER1 AC114271.1 TYK2 MIR199A1 SPC24 KANK2 TMEM205 PLPPR2 EPOR ZNF653 ENSG00000267477 RN7SL833P ELOF1 ACP5 ZNF627 ZNF833P ZNF823 ENSG00000220949 ZNF491 ZNF440 ZNF69 ZNF700
ENSG00000267179 ZNF433 ENSG00000257355 ZNF878 ENSG00000214189 ENSG00000290812 ZNF20 ZNF136 LOC100289333 ZNF563 ZNF443 ENSG00000268870 ZNF709 ENSG00000269755 AC018761.3 PRDX2 THSD8 MAST1 KLF1 GCDH AC092069.1 NFIX ENSG00000279044 CACNA1A MRI1
BRME1 CC2D1A IL27RA AC022098.2 MISP3 MIR1199 C19orf67 ENSG00000141858 PRKACA AC011509.3 PTGER1 CLEC17A ADGRE3 ZNF333 NOTCH3 EPHX3 AKAP8L CYP4F3 CLEC4OP ENSG00000288618 CYP4F36P AC008894.1 HSH2D FAM32A ENSG00000289333
AC020917.2 ENSG00000289330 CHERP AC008764.6 ENSG00000279748 SIN3B NR2F6 ANO8 CCDC194 BST2 BISPR ENSG00000279300 FCHO1 KCNN1 PIK3R2 ENSG00000268173 PDE4C IQCN MIR3188 AC010335.1 FKBP8 AC005253.1 CRLF1 HOMER3 ENSG00000269019
ENSG00000288837 ENSG00000213999 RFXANK BORCS8 NR2C2AP SUGP1 MAU2 TSSK6 NDUFA13 ENSG00000258674 PBX4 LPAR2 ZNF14 ZNF506 ENSG00000267581 ZNF682 ZNF486 ZNF85 ZNF430 ZNF714 ZNF431 ZNF738 LOC105372321 LINC00664 AC123912.1
AC123912.4 ZNF100 ZNF257 ZNF730 AC074135.1 ZNF724 ZNF91 ZNF675 ZNF726 ZNF254 AC092279.1 LINC00906 C19orf12 ENSG00000289030 CCNE1 SNORA68B TDRD12 AC008736.2 AC008738.5 LSM14A GPI ENSG00000271049 SCGB2B2 ZNF599 ZNF792
SCN1B HPN FXYD3 LGI4 ENSG00000221857 FXYD1 ENSG00000279619 FXYD7 FXYD5 AD000090.1 ETV2 KMT2B IGFLR1 HSPB6 PROSER3 TEX14BP NFKBID ENSG00000280194 ENSG00000267786 SYNE4 ALKBH6 ENSG00000248101 LOC101927572 CLIP3 ZFP82
AC092295.1 ZNF260 ZNF382 ZNF461 ZNF567 ENSG00000225975 ZNF585A ZNF383 LINC01535 ZNF875 ZNF527 ZNF570 ZNF569 ZNF781 ZNF607 ENSG00000267552 ENSG00000267422 PPP1R14A ENSG00000267748 C19orf33 TSLIG3C ACTN4 ECH1 CCER2 SYCN
LRFN1 AC011445.2 PAF1 MED29 SUPT5H EID2B AC011500.3 EID2 ZNF780A AC005614.1 ENSG00000269749 TTC9B AC118344.1 MIR641 AKT2 SERTAD1 AC010271.2 SERTAD3-AS1 COQ8B CYP2S1 AC011462.4 DMAC2 ENSG00000269800 CEACAM6 ARHGEF1
ATP1A3 ENSG00000285505 GRIK5 POU2F2 ENSG00000254887 MIR4323 GSK3A ENSG00000279539 TMEM145 MEGF8 CEACAM1 PSG6 PHLDB3 ZNF428 CADM4 PLAUR AC006213.2 ENSG00000267191 ZNF230 ZNF230-DT ZNF222 ENSG00000267022 ENSG00000267144 ZNF223 ZNF284
ZNF224 ZNF227 ZNF233 ZNF235 ZNF112 ENSG00000267173 ZNF285 ENSG00000267188 ZNF229 ENSG00000279095 BCL3 ENSG00000236807 LOC124900431 BCAM CLPTM1 PPP1R37 ENSG00000267348 EXOC3L2 EML2 GIPR FBXO46 DMWD FOXA3 NANOS2 PGLYRP1
IGFL4 CCDC8 PNMA8A PTGIR STRN4 FKRP HNRNPMP2 C5AR1 C5AR2 MEIS3 SLC8A2 ZNF541 BICRA BICRA-AS2 ENSG00000278999 NOP53 EMP3 SYNGR4 TMEM143 CYTH2 LOC105372430 LOC105372432 BCAT2 PPP1R15A AC026803.1
DHDH AC026803.2 LHB SAXO3 ENSG00000267335 CGB1 CGB7 ENSG00000283251 KCNA7 SNRNP70 TRPM4 DKKL1 KASH5 LOC101928295 FLT3LG ENSG00000273189 MIR150 RCN3 PRRG2 NOSIP PRR12 MIR5088 ZNF473CR ZNF473-AS1 KCNC3
ENSG00000268518 ENSG00000269565 KLK11 SIGLEC9 ENSG00000269403 ZNF175 LINC01530 HAS1 ZNF577 ZNF649-AS1 ZNF649 ZNF613 ZNF615 ZNF841 ZNF836 ENSG00000267827 AC010320.1 ZNF480 AC010320.3 ZNF880 ZNF528 ZNF528-AS1 ZNF578 AC010332.3 ZNF701
ZNF468 ZNF320 ZNF888 ENSG00000269646 ZNF321P ZNF816 ZNF816-ZNF321P ZNF160 ZNF677 ZNF765 ENSG00000269842 ENSG00000228323 NDUFA3 OSCAR MBOAT7 TSEN34 TTYH1 AC245884.9 AC245884.8 PTPRH TMEM86B PPP6R1 GARIN5B IL11 TMEM190
SHISA7 NAT14 ZNF784 ZNF581 LINC01864 ZNF444 AC006116.5 ZNF471 ZNF71 ZIM2-AS1 ZNF835 PEG3 ZNF805 ZNF543 ZNF304 AC005261.2 ZNF547 TRAPPC2B ENSG00000268133 ZNF548 ENSG00000269533 ZNF749 ZNF772 ENSG00000268163 ENSG00000268266
ZNF550 ZNF416 ZNF134 TPRG1LP1 ZNF671 ENSG00000268750 ZNF417 ENSG00000269476 ZNF418 ZNF256 ZNF606 ZNF606-AS1 ZSCAN1 ZNF329 LOC124904784 ZNF274 ZNF544 ENSG00000283515 ERVK3-1 ZNF837 LINC02560 ZNF584 ENSG00000232098 ZNF132 ENSG00000269473
ZNF446 AC012313.7 SLC27A5 AC012313.9 TRIM28 RN7SL525P CHMP2A ENSG00000267858 AC079779.1 AC144450.1 PXDN AC093390.2 MYT1L ENSG00000290112 ADI1 LOC124907725 AC108488.1 RPS7 LOC124907726 ENSG00000289136 RSAD2 CMPK2 AC017076.1 RNF144A AC092617.1
LOC105373411 ASAP2 LOC105373418 GRHL1 LOC105373422 AC010969.1 ENSG00000289033 AC104794.4 ROCK2 AC099344.2 LINC00570 GREB1 ENSG00000239899 AC106875.2 LOC100506405 TRIB2 AC009486.1 AC009486.2 AC011897.1 DDX1 MYCN AC130710.1 AC010745.4 SMC6 GEN1
KCNS3 ENSG00000235911 TTC32 ENSG00000271991 AC098828.2 SDC1 RHOB ENSG00000290108 APOB KLHL29 AC009242.1 MFSD2B ENSG00000276087 EFR3B ENSG00000289567 ENSG00000217643 KIF3C DRC1 CIMIP2C AGBL5 ABHD1 UCN NRBP1 KRTCAP3 FNDC4
SUPT7L SLC4A1AP LINC01460 MRPL33 ENSG00000277035 FOSL2 SPDYA AC097724.1 TOGARAM2 EHD3 DPY30 ENSG00000288937 SPAST SLC30A6 SLC30A6-DT CRIM1-DT FEZ2 ENSG00000235009 LINC02613 ENSG00000271443 HNRNPLL GALM DHX57 MORN2 ARHGEF33
LOC375196 PKDCC KCNG3 HAAO ENSG00000288886 AC010883.3 PLEKHH2 C1GALT1C1L PRKCE EPAS1 AC093732.1 AC073283.1 CALM2 ENSG00000273269 LOC100506235 PPP1R21 ENSG00000272663 LOC105369165 ERLEC1 ENSG00000115239 AC008280.3 ENSG00000227799 MTIF2 PRORSD1P CCDC88A
EFEMP1 CCDC85A FANCL AC007250.1 ENSG00000233723 BCL11A REL REL-DT PUS10 PEX13 DEMA1 ENSG00000271889 CCT4 COMMD1 B3GNT2 EHBP1-AS1 UGP2 ENSG00000289943 PELI1 LGALSL ENSG00000223935 LINC02579 ENSG00000288986 SLC1A4 ACTR2
ENSG00000273763 LOC105369167 ETAA1 LINC01829 ENSG00000203395 ENSG00000229462 APLF FBXO48 ARHGAP25 LINC01890 ANTXR1 ENSG00000232228 AC092431.1 AC016700.3 LINC01816 SNRPG TGFA ENSG00000235035 FIGLA ATP6V1B1-AS1 RN7SL160P PAIP2B DYSF EXOC6B EMX1
AC012366.1 FBXO41 ACTG2 ENSG00000257800 MOB1A MRPL53 TTC31 CCDC142 LBX2 LBX2-AS1 AUP1 HTRA2 LOXL3 ENSG00000108442 LOC102724497 LINC01291 TACR1 EVA1A LOC124906195 MRPL19 CTNNA2 AC106874.1 DNAH6 AC022210.2 ENSG00000290085
TCF7L1 TCF7L1-IT1 GGCX VAMP8 VAMP5 C2orf68 ENSG00000203363 ENSG00000229498 AC012511.1 IMMT AC009309.1 RNF103 RMND5A RNF103-CHMP3 ENSG00000266931 ANAPC1P2 AC092651.3 KRCC1 ANKRD36BP2 IGKV1-27 MRPS5 KCNIP3 ENSG00000291176 ADRA2B ASTL
CIAO1 SNRNP200 ITPRIPL1 LOC105373496 CNNM3 ENSG00000289135 SEMA4C FAHD2B ENSG00000279791 ANKRD36 COX5B MGAT4A CRACDL AFF3 AC092667.1 CHST10 CNOT11 RNF149 MIR5696 CREG2 IL1R1 IL18R1 IL18RAP SLC9A2 SLC67A2
TMEM182 ENSG00000230690 LOC124900520 ENSG00000271284 GCC2 SH3RF3 SEPTIN10 SOWAHC MALL NPHP1 ACOXL ACOXL-AS1 MIR4435-2 MIR4435-2HG ENSG00000236307 MERTK RGPD8 IL1RN PSD4 ENSG00000234174 ENSG00000225398 PGM5P4-AS1 ENSG00000236255 LOC102723413 AC009303.3
INSIG2 ENSG00000226856 C1QL2 TMEM37 SCTR-AS1 PTPN4 EPB41L5 AC018866.1 LOC124907880 CLASP1 NIFK-AS1 ELOAP1 CNTNAP5 CNTNAP5-DT AC012508.1 AC012508.2 LOC105373604 BIN1 ERCC3 AC068282.1 PROC AC010976.1 IWS1 GPR17 AC012306.2
LINC01856 NOC2LP1 KLF2P2 FAR2P2 AMER3 LOC124907890 PLEKHB2 SMPD4BP MZT2A CDRT15P3 GPR39 VDAC2P4 RAB3GAP1 R3HDM1 ZRANB3 CXCR4 ARHGAP15 AC013437.1 QTMAN ZEB2 ZEB2-AS1 EPC2 KIF5C AC105402.4 ENSG00000224337
LYPD6 LOC105373682 ARL5A ARL6IP6 PRPF40A ENSG00000234932 GPD2 ERMN AC005042.2 TANC1 BAZ2B BAZ2B-AS1 MARCHF7 AC009961.1 LY75 LY75-CD302 RBMS1 TANK ENSG00000224467 SLC4A10 AC008063.2 FIGN COBLL1 AC019197.1 CSRNP3
AC009495.2 SCN9A ENSG00000254552 SPC25 PPIG SP5 LINC01124 AC007405.2 AC007405.4 ITGA6 MAP3K20 LOC100289479 LINC01960 LINC01305 CIRSR SCRN3 CHN1 ATP5MC3 ENSG00000226363 MTX2 AC092162.2 AC074286.1 MIR3128 AGPS AGPS-DT
IFT70B IFT70A RBM45 OSBPL6 PLEKHA3 ENSG00000287149 ZNF385B MIR1258 UBE2E3 ENSG00000236153 MIR4437 ENSG00000289389 ITGA4 DNAJC10 ZNF804A LOC105373780 FSIP2 ENSG00000226747 ZSWIM2 GULP1 SLC40A1 ANKAR AKAP19 MFSD6 NEMP2
NEMP2-DT RNU6-169P LINC01827 AHCYP5 HECW2-AS1 HECW2 GTF3C3 MOB4 BOLL PLCL1 TYW5 MAIP1 KCTD18 SGO2 AOX1 ENSG00000291279 BICD1P1 NDUFB3 HYCC2 SCYL2P1 ALS2 FZD7 AC069148.1 SUMO1 BMPR2
AC064836.3 ENSG00000289490 CARF WDR12 NBEAL1 ABI2 AC080075.1 CD28 PARD3B ENSG00000225216 PPIAP68 INO80D ENSG00000227946 AC008269.1 ENSG00000223725 LINC01802 IDH1 IDH1-AS1 PIKFYVE MAP2 RPE ACADL LANCL1 ENSG00000288732 IKZF2
AC079610.1 BARD1 SNHG31 ABCA12 MREG XRCC5 ENSG00000233143 TNS1-AS1 ARPC2 CATIP-AS1 ENSG00000288819 BCS1L ZNF142 RNF25 STK36 CYP27A1 WNT10A LOC124906119 CDK5R2 MIR375 CFAP65-AS1 MIR3131 NHEJ1 STK16 AC114803.1
PTPRN SPEG ASIC4 INHA OBSL1 AC079834.2 MOGAT1 ENSG00000234193 WDFY1 ENSG00000286239 FAM124B AC062015.1 ENSG00000229172 DAW1 ENSG00000183514 LOC124907995 TRIP12 FBXO36 ENSG00000231534 AC009950.1 ENSG00000289157 ITM2C GPR55 PSMD1 AC017104.3
NMUR1 COPS7B PDE6D DIS3L2 ENSG00000204121 ECEL1 EFHD1 ENSG00000237126 ATG16L1 DGKD AC013726.1 HJURP MSL3P1 ENSG00000279809 ENSG00000280744 SH3BP4 COPS8 COPS8-DT LOC105373953 AC112721.2 PRLH AC104667.1 AC012076.1 RAMP1 KLHL30
ERFE LINC02610 AC012485.1 IFT54 ASB1 AC016999.1 TWIST2 AC023787.1 NDUFA10 OTOS AC124862.1 AC093585.1 ENSG00000225521 NEU4 LOC124905349 ENSG00000235151 FAM240C C20orf96 NRSN2 RBCK1 TCF15 FAM110A PSMF1 AL110114.1 C20orf202
RAD21L1 SDCBP2 LOC100289473 ENSG00000226644 ENSG00000286022 AL121899.4 MRPS26 UBOX5 FASTKD5 ENSG00000289183 DDRGK1 SLC4A11 AL109976.1 DNAAF9 AL356414.1 ADRA1D PRNP SLC23A2 AL121890.4 PCNA LINC00658 LOC124904863 SHLD1 CHGB CRLS1
MCM8-AS1 FERMT1 ENSG00000182621 ANKEF1 SNAP25 SNAP25-AS1 BTBD3 SNRPB2 AL034428.1 RRBP1 ZNF133 RPS19P1 SEC23B SLC24A3 AL136090.1 ENSG00000287430 NAA20 CFAP61 CRNKL1 INSM1 KIZ ENSG00000233492 ENSG00000278410 LINC01726 LOC124904963
THBD LINC00656 ENSG00000234832 APMAP AL035661.2 ENSG00000279322 PYGB ABHD12 GINS1 ZNF337 AL078587.2 ENSG00000282870 FRG1BP DEFB123 REM1 DEFB124 HM13 HM13-IT1 HM13-AS1 BCL2L1 DUSP15 RNU1-94P PDRG1 XKR7 HCK
KIF3B ENSG00000287850 ENSG00000286311 C20orf203 COMMD7 ENSG00000285382 DNMT3B CDK5RAP1 ENSG00000288878 ACTL10 NECAB3 AL121906.1 ZNF341 LOC124904890 CHMP4B ZNF341-AS1 XPOTP1 ITCH ENSG00000289720 ENSG00000181741 AL109923.1 PIGU GGT7 EDEM2 AL356652.1
MMP24OS EIF6 ENSG00000235214 UQCC1 ENSG00000242507 C20orf173 ENSG00000290934 ERGIC3 CPNE1 RBM12 AL035420.3 ENSG00000232406 AAR2 DLGAP4 MTCL2 SAMHD1 MROH8 RPN2 MANBAL AL109614.1 LOC100287792 VSTM2L TGM2 SNHG11 RALGAPB
AL035251.1 LPIN3 TOX2 HNF4A-AS1 SERINC3 PKIG CCN5 KCNK15 AL118522.1 WFDC12 ENSG00000283142 LOC101929863 ENSG00000233352 RBPJL SDC4 SYS1 SYS1-DBNDD2 DBNDD2 ACOT8 ZSWIM3 ZNF335 SLC12A5-AS1 RPL13P2 AL354813.1 AL035106.1
PREX1 DDX27 KCNB1 B4GALT5 SPATA2 PELATON RN7SL636P RIPOR3 AL391097.1 ENSG00000235415 ENSG00000236352 DOK5 MC3R AL139824.1 AURKA CSTF1 RTF2 BMP7 RBM38 PCK1 ANKRD60 VAPB LINC01711 ENSG00000215440 MIR298
AL132655.2 MIR296 PRELID3B SYCP2 TAF4 LOC105372705 LSM14B ENSG00000289236 MTG2 ENSG00000289537 HRH3 ADRM1 AL354836.1 LAMA5 LOC105372710 LOC105376995 MIR1-1 ENSG00000273812 ENSG00000289634 AL357033.1 ENSG00000277496 SLCO4A1-AS1 LINC00659 MRGBP OGFR
TCFL5 AL117379.1 SLC17A9 ENSG00000225978 HAR1B ENSG00000274915 AL096828.6 AL096828.5 NKAIN4 ARFGAP1 PPDPF STMN3 ARFRP1 ZGPAT ENSG00000273154 RNU1-134P ZNF512B SOX18 OPRL1 RGS19 LKAAEAR1 IL9RP5 LOC102724023 TEKT4P2 ANKRD20A18P
RBM11 HSPA13 ENSG00000228600 MIR99AHG BTG3-AS1 MRPL39 JAM2 ADAMTS1 USP16 AF129075.2 CCT8 ENSG00000232118 TIAM1-AS1 URB1 ENSG00000256073 RNA5SP490 CFAP298 CFAP298-TCP10L LINC01690 OLIG2 OLIG1 AP000282.1 ENSG00000289939 DNAJC28 MIR6501
DONSON KCNE1 LINC01426 RUNX1-AS1 LOC105369306 CHAF1B CLDN14 AP000696.2 SIM2 HLCS-AS1 KCNJ6 ENSG00000289445 ENSG00000288266 AF129408.1 BACE2 MIR3197 FAM3B MX2 AP001619.1 SLC37A1 LINC01679 ENSG00000281420 RNU6-859P AP001062.1 AP001063.1
KRTAP10-3 KRTAP10-4 KRTAP12-2 ENSG00000236382 ADARB1 POFUT2 ENSG00000223768 ENSG00000288842 COL18A1 ENSG00000273796 COL18A1-AS2 MIR6815 LOC101928796 AP001476.1 COL6A2 ENSG00000227438 SPATC1L ENSG00000228404 MCM3AP YBEY LOC128092249 ENSG00000283023 ENSG00000273244 XKR3 IL17RA
CECR3 CECR2 AC016026.2 MIR648 PEX26 AC016027.1 ENSG00000288683 TUBA8 ENSG00000237517 TSSK2 CLTCL1 ENSG00000287146 AC000068.3 AC000068.2 AC000082.1 CLDN5 ENSG00000281548 TBX1 RPL8P5 ENSG00000289946 MIR3618 MIR1306 MIR1286 AC007663.4 DGCR6L
